FIP1L1 (factor interacting with PAPOLA and CPSF1) (part 1 of 2)
Homo sapiens, TFLink, small- and large-scale evidence

Targets (8213):
A1BG A2M A2ML1 AAAS AAGAB AAK1 AAMDC AAMP AAR2 AARS2 AARSD1 AASDH AASDHPPT ABAT ABCA1 ABCA3 ABCA7 ABCB1 ABCB10 ABCB4 ABCB6 ABCB8 ABCB9 ABCC1 ABCC10
ABCC11 ABCC12 ABCC2 ABCC3 ABCC4 ABCC5 ABCC9 ABCD1 ABCD4 ABCF1 ABCF2 ABCF3 ABCG4 ABCG5 ABCG8 ABHD1 ABHD10 ABHD11 ABHD12 ABHD13 ABHD14A ABHD14A-ACY1 ABHD14B ABHD16A ABHD16B
ABHD17B ABHD18 ABHD5 ABHD6 ABI1 ABI2 ABI3 ABITRAM ABL2 ABLIM1 ABLIM2 ABLIM3 ABR ABRAXAS1 ABRAXAS2 ABT1 ABTB3 ACAA1 ACAA2 ACAD10 ACAD11 ACAD8 ACADM ACADS ACADSB
ACADVL ACAP1 ACAP3 ACAT1 ACAT2 ACBD4 ACBD5 ACCS ACER2 ACHE ACIN1 ACKR2 ACLY ACOT11 ACOT13 ACOT7 ACOT8 ACOX2 ACOX3 ACP1 ACP2 ACSF2 ACSF3 ACSL1 ACSL4
ACSS2 ACSS3 ACTB ACTG1 ACTL6A ACTL8 ACTMAP ACTN1 ACTN4 ACTR10 ACTR3 ACTR3C ACTR8 ACVR1 ACVR1B ACVR1C ACVRL1 ACY1 ACYP1 ACYP2 ADAD1 ADAM10 ADAM15 ADAM17 ADAM22
ADAM29 ADAM8 ADAM9 ADAMTS3 ADAMTSL4 ADAMTSL5 ADAP1 ADAP2 ADAR ADARB1 ADAT1 ADAT2 ADAT3 ADCK5 ADCY3 ADCY6 ADD1 ADD3 ADGRA2 ADGRB2 ADGRB3 ADGRD1 ADGRE3 ADGRF3 ADGRG1
ADGRG3 ADGRG5 ADGRL1 ADGRL2 ADIPOR1 ADM ADNP ADNP2 ADORA2A ADORA3 ADPGK ADPRM ADPRS ADRA2B ADRA2C ADRM1 ADSL ADSS1 AEN AFAP1 AFF1 AFF3 AFF4 AFG3L2 AGA
AGAP3 AGBL5 AGFG1 AGFG2 AGGF1 AGK AGMAT AGO1 AGO2 AGO3 AGPAT2 AGPAT3 AGRN AGTRAP AGXT AHCTF1 AHCY AHCYL1 AHDC1 AHI1 AHNAK AHRR AHSA2P AHSG AIDA
AIF1L AIFM1 AIFM2 AIG1 AIMP1 AIMP2 AIRIM AJM1 AJUBA AK4 AK6 AKAP1 AKAP10 AKAP17A AKAP19 AKAP3 AKAP7 AKAP8 AKAP9 AKIP1 AKIRIN1 AKNAD1 AKT1S1 AKT2 AKT3
AKTIP ALAD ALAS1 ALCAM ALDH16A1 ALDH1A2 ALDH1L1 ALDH2 ALDH3A2 ALDH3B1 ALDH4A1 ALDH6A1 ALDH7A1 ALDH9A1 ALDOA ALDOC ALG1 ALG10 ALG10B ALG11 ALG12 ALG13 ALG3 ALG5 ALG6
ALG8 ALKAL1 ALKBH2 ALKBH3 ALKBH6 ALKBH7 ALOX5 ALOXE3 ALPK2 ALS2 ALS2CL ALYREF AMACR AMBP AMD1 AMDHD1 AMDHD2 AMER3 AMH AMOTL1 AMOTL2 AMPD3 ANAPC11 ANAPC13 ANAPC16
ANAPC2 ANAPC4 ANAPC5 ANGEL1 ANGEL2 ANGPTL4 ANK1 ANK2 ANKDD1B ANKFY1 ANKHD1 ANKIB1 ANKLE2 ANKMY1 ANKMY2 ANKRD10 ANKRD11 ANKRD12 ANKRD13B ANKRD13C ANKRD13C-DT ANKRD13D ANKRD17 ANKRD23 ANKRD24
ANKRD26 ANKRD29 ANKRD31 ANKRD34A ANKRD35 ANKRD36 ANKRD36B ANKRD37 ANKRD39 ANKRD40 ANKRD44 ANKRD46 ANKRD49 ANKRD50 ANKRD54 ANKRD60 ANKRD7 ANKRD9 ANKS1A ANKS3 ANKS6 ANO10 ANO7 ANO8 ANO9
ANP32A ANP32B ANP32E ANPEP ANTKMT ANTXR1 ANTXR2 ANXA11 ANXA2 ANXA2R ANXA4 ANXA5 ANXA9 AOPEP AP1AR AP1B1 AP1G1 AP1G2 AP1M1 AP1S1 AP1S2 AP1S3 AP2A2 AP2B1 AP2M1
AP2S1 AP3B1 AP3B2 AP3M1 AP3S2 AP4B1 AP4M1 AP4S1 AP5B1 AP5S1 AP5Z1 APAF1 APBA3 APBB2 APC APC2 APCDD1L APEH APEX2 APH1B API5 APIP APLF APLP1 APLP2
APMAP APOB APOC3 APOE APOM APOO APOOL APPBP2 APRT APTX AQP7 AQP8 AQR ARAP1 ARAP3 ARB2A ARCN1 ARF1 ARF4 ARF6 ARFGAP1 ARFGEF1 ARFGEF2 ARFIP1 ARFIP2
ARFRP1 ARG2 ARHGAP1 ARHGAP17 ARHGAP18 ARHGAP21 ARHGAP22 ARHGAP28 ARHGAP32 ARHGAP4 ARHGAP40 ARHGAP42 ARHGAP45 ARHGAP5 ARHGAP6 ARHGAP8 ARHGDIA ARHGEF1 ARHGEF10 ARHGEF10L ARHGEF11 ARHGEF12 ARHGEF17 ARHGEF18 ARHGEF19
ARHGEF25 ARHGEF3 ARHGEF37 ARHGEF40 ARHGEF6 ARHGEF7 ARHGEF9 ARID1A ARID1B ARID2 ARID3A ARID3B ARID5A ARIH1 ARIH2 ARIH2OS ARL1 ARL14EP ARL15 ARL16 ARL4A ARL5A ARL5B ARL6IP1 ARL6IP4
ARL8B ARMC1 ARMC10 ARMC2 ARMC6 ARMC8 ARMC9 ARMH1 ARNT ARPC1A ARPC1B ARPC2 ARPC3 ARPC4 ARPC4-TTLL3 ARPC5 ARPP19 ARRB1 ARRDC1 ARRDC2 ARRDC3 ARSB ARSD ART4 ART5
ARTN ARV1 ARVCF ASAH1 ASAH2B ASAP2 ASAP3 ASB1 ASB3 ASB6 ASB7 ASCC1 ASCC2 ASCC3 ASDURF ASF1B ASH1L ASH2L ASIC1 ASIC4 ASL ASMTL ASNS ASNSD1 ASPH
ASPHD1 ASPSCR1 ASS1 ASTN2 ASXL1 ASXL2 ATAD2 ATAD2B ATAD3A ATAD3B ATAT1 ATCAY ATE1 ATF1 ATF2 ATF3 ATF4 ATF5 ATF7-NPFF ATF7IP ATF7IP2 ATG10 ATG101 ATG13 ATG14
ATG16L1 ATG2A ATG4D ATG5 ATG7 ATG9B ATIC ATL1 ATL2 ATL3 ATM ATN1 ATOSA ATOSB ATOX1 ATP10D ATP11A ATP13A1 ATP13A4 ATP1A1 ATP1A3 ATP1B1 ATP1B3 ATP23 ATP2A2
ATP2A3 ATP2C1 ATP5F1B ATP5F1D ATP5MC2 ATP5MC3 ATP5MF ATP5MF-PTCD1 ATP5MJ ATP5PD ATP5PF ATP6V0A2 ATP6V0A4 ATP6V0B ATP6V0C ATP6V0D1 ATP6V1A ATP6V1B2 ATP6V1C1 ATP6V1C2 ATP6V1F ATP6V1G1 ATP6V1G2 ATP6V1G2-DDX39B ATP6V1H
ATP7B ATP8B3 ATP9B ATPAF1 ATPAF2 ATPSCKMT ATR ATRAID ATRN ATXN1 ATXN10 ATXN1L ATXN2 ATXN2L ATXN3 ATXN7 ATXN7L3B AUNIP AUP1 AURKA AURKAIP1 AUTS2 AVL9 AVPI1 AXDND1
AXIN2 AXL AZGP1 AZI2 AZIN1 B2M B3GALNT2 B3GALT4 B3GALT5 B3GALT6 B3GAT3 B3GLCT B3GNT3 B3GNT4 B3GNT5 B3GNT8 B4GALNT1 B4GALT5 B4GALT7 BABAM2 BACH1 BACH2 BAG1 BAG3 BAG5
BAG6 BAHCC1 BAHD1 BAIAP2 BAIAP2L1 BAIAP2L2 BAIAP3 BAK1 BAMBI BANF1 BANP BAP18 BARD1 BARHL1 BATF2 BATF3 BAX BAZ1B BAZ2A BAZ2B BBC3 BBIP1 BBLN BBOF1 BBS1
BBS10 BBS2 BBS4 BBS5 BBS7 BBS9 BCAM BCAN BCAP29 BCAP31 BCAR1 BCAR3 BCAS1 BCAS3 BCAT1 BCAT2 BCKDHA BCKDHB BCKDK BCL10 BCL2 BCL2L1 BCL2L11 BCL2L12 BCL2L13
BCL2L2 BCL6 BCL6B BCL7A BCL7B BCL7C BCL9 BCOR BCORL1 BCR BCS1L BEAN1 BECN1 BEND3 BEND6 BEST1 BET1L BFAR BHLHA15 BHLHE23 BHLHE40 BICD1 BICDL1 BICDL2 BICRA
BICRAL BIN1 BIRC2 BIRC3 BIRC5 BIVM BKGD BLCAP BLM BLOC1S2 BLOC1S3 BLOC1S4 BLOC1S6 BLTP1 BLTP2 BLTP3A BMF BMI1 BMP1 BMP2K BMP4 BMP8A BMPR1A BMS1 BNIP1
BNIP2 BNIP3 BNIP3L BOD1L1 BOLA1 BOLA3 BOP1 BORA BORCS5 BORCS7 BORCS7-ASMT BORCS8 BPHL BPI BPNT2 BPTF BRAF BRAP BRAT1 BRCA1 BRCA2 BRCC3 BRD2 BRD3 BRD3OS
BRF1 BRF2 BRI3 BRI3BP BRIX1 BRK1 BROX BRPF1 BRSK1 BRWD1 BSCL2 BSG BST2 BTAF1 BTBD10 BTBD16 BTBD2 BTBD3 BTD BTF3L4 BTG1 BTK BTN2A1 BTNL8 BTNL9
BUB1 BUB1B BUB3 BUD13 BUD31 BZW1 BZW2 C10orf143 C10orf67 C11orf21 C11orf65 C11orf68 C11orf71 C11orf96 C11orf97 C11orf98 C12orf43 C12orf57 C12orf60 C12orf76 C14orf93 C15orf40 C16orf46 C16orf54 C16orf86
C16orf89 C16orf95 C17orf100 C17orf75 C18orf21 C18orf32 C18orf54 C19orf38 C19orf44 C19orf47 C19orf48P C19orf67 C19orf73 C1D C1GALT1C1 C1GALT1C1L C1orf122 C1orf159 C1orf167 C1orf174 C1orf35 C1orf50 C1orf52 C1orf53 C1orf56
C1orf74 C1QBP C1QL1 C1QTNF1 C1QTNF12 C1QTNF6 C1RL C2 C20orf144 C20orf204 C21orf91 C22orf23 C22orf39 C2CD2 C2CD2L C2CD3 C2CD5 C2orf42 C2orf68 C2orf72 C2orf76 C2orf81 C3 C3orf38 C3orf52
C3orf80 C4orf33 C4orf46 C5orf22 C5orf24 C5orf47 C5orf63 C6orf120 C6orf136 C6orf47 C6orf52 C6orf62 C7orf25 C8G C8orf33 C8orf58 C8orf76 C8orf82 C8orf88 C9orf43 C9orf78 C9orf85 CA11 CA13 CA2
CA5A CA5B CA9 CAAP1 CAB39 CAB39L CABIN1 CACHD1 CACNA1A CACNA1H CACNB3 CACTIN CACUL1 CACYBP CAD CADM1 CADM4 CAGE1 CALB2 CALD1 CALM1 CALM2 CALM3 CALN1 CALR
CALR3 CALU CAMK1 CAMK2B CAMK2D CAMK2N1 CAMKK2 CAMLG CAMSAP2 CAMTA1 CAMTA2 CAND1 CAND2 CANT1 CANX CAP1 CAPG CAPN1 CAPN10 CAPN12 CAPN15 CAPN3 CAPN5 CAPNS1 CAPRIN1
CAPRIN2 CAPS2 CAPZA1 CAPZB CARD10 CARD8 CARHSP1 CARMIL2 CARMIL3 CARS1 CARS2 CASC3 CASD1 CASKIN2 CASP6 CASP7 CASP9 CAST CASTOR1 CASZ1 CATSPERG CAV1 CBFA2T2 CBFB CBLL1
CBLN1 CBR1 CBX3 CBX4 CBX5 CBX6 CBX7 CBX8 CC2D1A CC2D2B CCAR1 CCAR2 CCDC102A CCDC102B CCDC106 CCDC107 CCDC110 CCDC112 CCDC117 CCDC12 CCDC126 CCDC127 CCDC13 CCDC134 CCDC136
CCDC137 CCDC138 CCDC14 CCDC142 CCDC146 CCDC150 CCDC157 CCDC163 CCDC177 CCDC18 CCDC183 CCDC25 CCDC3 CCDC32 CCDC34 CCDC38 CCDC43 CCDC47 CCDC51 CCDC57 CCDC59 CCDC6 CCDC61 CCDC62 CCDC63
CCDC66 CCDC68 CCDC69 CCDC7 CCDC77 CCDC78 CCDC8 CCDC80 CCDC82 CCDC83 CCDC85A CCDC85B CCDC86 CCDC88A CCDC88B CCDC88C CCDC90B CCDC91 CCDC92 CCDC93 CCDC97 CCDC9B CCER1 CCER2 CCHCR1
CCL20 CCL22 CCL27 CCM2 CCM2L CCN1 CCN2 CCNB1 CCNB2 CCNC CCND1 CCND3 CCNDBP1 CCNE1 CCNE2 CCNG1 CCNG2 CCNH CCNI CCNJL CCNK CCNL1 CCNL2 CCNQ CCNT1
CCNT2 CCNY CCNYL1 CCP110 CCPG1 CCR10 CCT2 CCT3 CCT4 CCT5 CCT6A CCT6B CCT7 CCT8 CD109 CD248 CD274 CD2AP CD2BP2 CD300LG CD320 CD55 CD59 CD63 CD72
CD74 CD79B CD83 CD8A CDADC1 CDAN1 CDC123 CDC14A CDC14B CDC20 CDC23 CDC25B CDC25C CDC27 CDC34 CDC37 CDC40 CDC42 CDC42BPA CDC42BPG CDC42EP2 CDC42SE1 CDC45 CDC5L CDC7
CDC73 CDCA2 CDCA5 CDCA7L CDCA8 CDH11 CDH2 CDH24 CDH3 CDHR2 CDIPT CDK1 CDK11A CDK13 CDK16 CDK17 CDK18 CDK2 CDK20 CDK3 CDK4 CDK5 CDK5R1 CDK5RAP1 CDK5RAP2
CDK5RAP3 CDK6 CDK7 CDK8 CDK9 CDKAL1 CDKL1 CDKL2 CDKL3 CDKL5 CDKN1B CDKN1C CDKN2AIP CDKN2C CDKN2D CDR2 CDS1 CDS2 CDV3 CEACAM1 CEACAM7 CEBPE CEBPG CEBPZ CELF1
CELF3 CELF5 CELF6 CELSR1 CELSR3 CEMIP CEMIP2 CEMP1 CENATAC CENPA CENPB CENPBD1P CENPE CENPF CENPH CENPK CENPM CENPN CENPO CENPS CENPS-CORT CENPT CENPU CENPW CEP104
CEP120 CEP126 CEP131 CEP135 CEP164 CEP170 CEP170B CEP19 CEP192 CEP20 CEP250 CEP290 CEP295 CEP350 CEP41 CEP55 CEP57 CEP57L1 CEP63 CEP68 CEP70 CEP76 CEP78 CEP85 CEP95
CEPT1 CERCAM CERS2 CERS4 CERS5 CERS6 CERT1 CES2 CES3 CFAP20 CFAP206 CFAP210 CFAP221 CFAP298 CFAP298-TCP10L CFAP299 CFAP300 CFAP410 CFAP418 CFAP43 CFAP52 CFAP53 CFAP54 CFAP57 CFAP61
CFAP65 CFAP68 CFAP73 CFAP74 CFAP90 CFAP97 CFAP99 CFDP1 CFI CFL1 CFL2 CFLAR CGN CGRRF1 CHAC1 CHAC2 CHADL CHAF1A CHAMP1 CHCHD1 CHCHD10 CHCHD3 CHCHD5 CHCHD7 CHCT1
CHD1 CHD1L CHD2 CHD4 CHD6 CHD7 CHD8 CHD9 CHEK1 CHEK2 CHFR CHGB CHID1 CHIT1 CHKA CHLSN CHML CHMP1B CHMP2A CHMP4A CHMP4B CHMP5 CHN1 CHN2 CHODL
CHORDC1 CHP1 CHPF CHPT1 CHRAC1 CHRNA2 CHRNA4 CHRNA5 CHRNB1 CHRNE CHST11 CHST13 CHST2 CHST3 CHSY1 CHTF18 CHTF8 CHTOP CHUK CHURC1 CHURC1-FNTB CIAO1 CIAO2A CIAO2B CIAO3
CIB2 CIBAR1 CIC CILK1 CILP2 CIMAP3 CIMIP5 CIMIP6 CIP2A CIPC CIRBP CISD2 CISD3 CITED1 CITED2 CITED4 CIZ1 CKAP2 CKAP2L CKAP5 CKB CKLF CKLF-CMTM1 CKS1B CKS2
CLASP1 CLASP2 CLASRP CLBA1 CLCC1 CLCN3 CLCN6 CLDN1 CLDN12 CLDN16 CLDN23 CLDN4 CLDN6 CLDN7 CLDND1 CLDND2 CLEC16A CLHC1 CLIC1 CLIC3 CLIC4 CLIP1 CLK1 CLK2 CLK3
CLK4 CLMN CLN3 CLN5 CLN8 CLNS1A CLOCK CLP1 CLPB CLPP CLPTM1 CLPTM1L CLPX CLSTN1 CLSTN3 CLTA CLTB CLTC CLTCL1 CLUH CMAS CMBL CMC1 CMC2 CMC4
CMIP CMPK1 CMSS1 CMTM2 CMTM3 CMTM4 CMTM8 CMTR1 CMTR2 CNBD2 CNDP2 CNGA4 CNIH1 CNIH2 CNKSR1 CNKSR3 CNN1 CNN3 CNNM2 CNOT10 CNOT12 CNOT2 CNOT4 CNOT6 CNOT6L
CNOT7 CNOT8 CNOT9 CNP CNPPD1 CNPY2 CNPY4 CNST CNTD1 CNTN2 CNTN4 CNTNAP1 CNTNAP2 CNTRL COA3 COA4 COA5 COA6 COA7 COA8 COG1 COG2 COG3 COG4 COG6
COG8 COIL COL13A1 COL18A1 COL1A1 COL20A1 COL26A1 COL2A1 COL6A1 COL7A1 COL9A2 COL9A3 COLEC11 COLGALT1 COMMD1 COMMD10 COMMD2 COMMD3 COMMD3-BMI1 COMMD4 COMMD5 COMMD7 COMMD8 COMMD9 COMP
COMT COMTD1 COP1 COPB1 COPB2 COPE COPG1 COPS2 COPS3 COPS5 COPS6 COPS7B COPS8 COPZ1 COPZ2 COQ10A COQ10B COQ4 COQ5 COQ6 COQ8A CORO1A CORO1C CORO2A CORO6
CORO7 CORO7-PAM16 COX10 COX11 COX14 COX15 COX17 COX18 COX19 COX20 COX5A COX5B COX6B2 COX7C COXFA4 CPAMD8 CPAP CPE CPEB3 CPED1 CPLANE2 CPLX2 CPNE1 CPNE7 CPNE8
CPPED1 CPQ CPSF1 CPSF2 CPSF3 CPSF4 CPSF4L CPSF6 CPSF7 CPT1B CPT2 CPVL CR2 CRABP2 CRACD CRACR2A CRACR2B CRAT CRB2 CRBN CRCP CREB3L4 CREBBP CREBRF CREBZF
CRELD1 CRELD2 CRIP1 CRIP2 CRIPAK CRIPT CRISPLD2 CRKL CRLF3 CRLS1 CRNKL1 CROCC CROT CRTC1 CRTC2 CRTC3 CRY1 CRY2 CRYBG1 CRYBG2 CRYBG3 CRYL1 CRYM CRYZ CS
CSAD CSE1L CSGALNACT2 CSK CSKMT CSNK1A1 CSNK1D CSNK1E CSNK1G2 CSNK2A1 CSNK2A2 CSNK2B CSPG5 CSPP1 CSRNP2 CSRP2 CST3 CSTB CSTF1 CSTF2 CSTF2T CSTF3 CSTPP1 CT62 CTBP1
CTBP2 CTBS CTCF CTCFL CTDP1 CTDSP1 CTDSP2 CTDSPL2 CTF1 CTH CTNNA1 CTNNB1 CTNS CTPS1 CTPS2 CTSA CTSB CTSC CTSD CTSH CTSL CTSV CTTNBP2 CTU2 CTXN1
CUEDC1 CUEDC2 CUL1 CUL2 CUL3 CUL4A CUL4B CUL5 CUL7 CUL9 CUTA CUTC CUX1 CWC15 CWC25 CWF19L2 CXADR CXCL1 CXCL12 CXorf38 CXorf58 CXXC1 CXXC4 CXXC5 CYB561A3
CYB561D1 CYB561D2 CYB5A CYB5B CYB5D1 CYB5D2 CYB5R1 CYB5R5 CYBA CYBC1 CYC1 CYCS CYFIP1 CYP1A1 CYP20A1 CYP21A2 CYP26A1 CYP27A1 CYP2E1 CYP2R1 CYP4F12 CYP4V2 CYREN CYRIB CYSRT1
CYTH2 CZIB D2HGDH DAAM1 DAB1 DAB2IP DAGLB DALRD3 DAO DAP3 DAPK1 DAPK3 DARS1 DAXX DAZAP1 DAZAP2 DBF4 DBI DBN1 DBNDD1 DBNL DBP DBR1 DBT DCAF11
DCAF13 DCAF4 DCAF6 DCAF8 DCBLD1 DCBLD2 DCDC2 DCK DCLK2 DCLRE1B DCLRE1C DCP1A DCP1B DCPH1 DCTD DCTN1 DCTN2 DCTN4 DCTN5 DCTPP1 DCUN1D1 DCUN1D2 DCUN1D3 DCUN1D4 DCUN1D5
DCXR DDAH2 DDHD1 DDI2 DDIT3 DDIT4 DDRGK1 DDX1 DDX11 DDX17 DDX18 DDX19A DDX21 DDX23 DDX25 DDX27 DDX31 DDX39B DDX3X DDX41 DDX42 DDX46 DDX47 DDX49 DDX5
DDX50 DDX51 DDX54 DDX55 DDX56 DDX6 DEAF1 DECR1 DECR2 DEDD DEDD2 DEF6 DEF8 DEGS1 DELE1 DENND10 DENND1A DENND2B DENND3 DENND4A DENND4B DENND4C DENND5A DENND5B DENND6A
DENND6B DENR DEPDC4 DEPDC7 DEPP1 DEPTOR DERA DERL1 DERL2 DERL3 DERPC DESI1 DESI2 DET1 DFFA DFFB DGAT1 DGCR8 DGKA DGKD DGKE DGKH DGKI DGKQ DGKZ
DGLUCY DGUOK DHCR7 DHDDS DHFR DHODH DHPS DHRS1 DHRS12 DHRS13 DHRS2 DHRS3 DHRS4L2 DHX29 DHX30 DHX32 DHX34 DHX36 DHX37 DHX38 DHX40 DHX57 DHX58 DHX8 DHX9
DIABLO DIAPH1 DIAPH3 DICER1 DIDO1 DIMT1 DIP2A DIP2B DIP2C DIPK2A DISC1 DISP2 DISP3 DKC1 DKK1 DKKL1 DLC1 DLD DLEU1 DLG4 DLGAP4 DLK2 DLL4 DLX1 DLX6
DMAC2 DMAP1 DMGDH DMKN DMRT2 DMRTA1 DMTF1 DMTN DMWD DMXL1 DMXL2 DNA2 DNAAF1 DNAAF19 DNAAF2 DNAAF3 DNAAF5 DNAAF9 DNAH10 DNAH14 DNAH2 DNAH7 DNAI1 DNAI4 DNAI7
DNAJA1 DNAJA2 DNAJA3 DNAJB1 DNAJB12 DNAJB14 DNAJB2 DNAJB4 DNAJB5 DNAJB6 DNAJC1 DNAJC10 DNAJC11 DNAJC13 DNAJC14 DNAJC19 DNAJC2 DNAJC21 DNAJC24 DNAJC27 DNAJC28 DNAJC5 DNAJC5B DNAJC7 DNAJC8
DNAL4 DNASE1L1 DNASE1L2 DNM1 DNM1L DNM3 DNMT1 DNMT3A DNPEP DNPH1 DNTTIP1 DOC2A DOCK4 DOCK6 DOCK7 DOCK8 DOCK9 DOHH DOK4 DOK6 DOLK DONSON DOP1A DOT1L DPAGT1
DPCD DPEP1 DPF1 DPF2 DPH3 DPH5 DPH6 DPH7 DPM1 DPM2 DPM3 DPP7 DPP8 DPP9 DPY19L1 DPY19L3 DPY19L4 DPY30 DPYSL2 DPYSL5 DR1 DRAM1 DRAM2 DRAP1 DRC10
DRC3 DRC4 DRC8 DRC9 DRD1 DRG1 DRG2 DROSHA DSCAML1 DSCC1 DSE DSN1 DSP DST DSTYK DTD1 DTL DTNA DTNB DTWD1 DTWD2 DTX3L DTX4 DTYMK DUS1L
DUS3L DUSP1 DUSP10 DUSP11 DUSP12 DUSP13B DUSP14 DUSP16 DUSP3 DUSP4 DUSP7 DUT DVL1 DVL2 DXO DYM DYNC1I1 DYNC1I2 DYNC1LI1 DYNC1LI2 DYNC2I1 DYNC2I2 DYNLL1 DYNLRB1 DYNLRB2
DYNLT2 DYNLT2B DYNLT3 DYRK1A DYRK1B DYRK4 DZIP3 E2F1 E2F4 E2F5 E2F6 E2F8 E4F1 EAF2 EAPP EARS2 EBAG9 EBF4 EBNA1BP2 ECD ECE1 ECE2 ECH1 ECHDC3 ECI1
ECI2 ECPAS ECSIT ECT2 EDC4 EDEM3 EDN1 EDRF1 EEA1 EED EEF1A1 EEF1AKMT2 EEF1AKMT3 EEF1AKMT4 EEF1AKMT4-ECE2 EEF1B2 EEF1D EEF1G EEF2 EEF2K EEF2KMT EEFSEC EEIG1 EEIG2 EFCAB12
EFCAB13 EFCAB5 EFCAB7 EFEMP2 EFHB EFHC1 EFHD1 EFL1 EFNA1 EFNA2 EFNA4 EFNB1 EFTUD2 EGFL7 EGLN2 EGLN3 EGR3 EHBP1 EHBP1L1 EHD1 EHD2 EHD4 EHHADH EHMT1 EHMT2
EI24 EID2B EIF1 EIF1AD EIF1B EIF2AK1 EIF2AK2 EIF2AK3 EIF2AK4 EIF2B1 EIF2B3 EIF2B5 EIF2D EIF2S3 EIF2S3B EIF3A EIF3B EIF3D EIF3E EIF3F EIF3G EIF3H EIF3J EIF3L EIF3M
EIF4A1 EIF4A2 EIF4A3 EIF4B EIF4E2 EIF4E3 EIF4EBP1 EIF4EBP2 EIF4EBP3 EIF4ENIF1 EIF4G1 EIF4G2 EIF4G3 EIF5 EIF5A EIF5A2 EIF5B EIPR1 ELAC1 ELAC2 ELANE ELAVL1 ELF2 ELK3 ELL
ELL2 ELL3 ELMO1 ELMO2 ELMOD2 ELMOD3 ELN ELOA ELOC ELOF1 ELOVL1 ELOVL3 ELOVL7 ELP1 ELP2 ELP3 ELP4 ELP6 EMC1 EMC2 EMC7 EMC9 EME1 EMILIN2 EMILIN3
EML2 EML5 EMP3 EMSY EMX1 EMX2 EN1 ENC1 ENDOD1 ENDOG ENDOV ENGASE ENKD1 ENKUR ENO1 ENO3 ENOPH1 ENOSF1 ENOX2 ENPP1 ENPP3 ENPP7 ENSA ENTPD2 ENTPD6
ENTPD7 ENTR1 ENTREP3 EOGT EOLA2 EP300 EP400P1 EPAS1 EPB41L2 EPB41L4B EPB41L5 EPC1 EPC2 EPDR1 EPG5 EPHA1 EPHB4 EPHB6 EPHX1 EPHX2 EPHX3 EPM2A EPN1 EPOR EPRS1
EPS15 EPS8 EPS8L1 EPS8L2 ERAP1 ERBB2 ERBB3 ERBIN ERC1 ERCC1 ERCC2 ERCC6 ERCC6L ERCC6L2 ERG28 ERGIC3 ERI1 ERI2 ERICH1 ERLEC1 ERLIN1 ERLIN2 ERMAP ERMARD ERN2
ERO1A ERO1B ERRFI1 ESAM ESCO1 ESCO2 ESD ESF1 ESPN ESPNL ESR2 ESRRA ESS2 ESYT1 ESYT2 ETAA1 ETF1 ETFA ETFB ETFBKMT ETFDH ETFRF1 ETHE1 ETNK1 ETNPPL
ETS2 ETV2 ETV3 ETV4 ETV5 ETV6 EVA1A EVA1B EVC EVI5 EVPL EVPLL EWSR1 EXD1 EXD2 EXD3 EXO1 EXO5 EXOC1 EXOC2 EXOC3 EXOC3L1 EXOC3L4 EXOC7 EXOC8
EXOG EXOSC3 EXOSC5 EXOSC6 EXOSC7 EXOSC8 EXOSC9 EXT1 EXT2 EXTL3 EYA1 EZH2 EZR F10 F12 F2 F2RL3 F8 FA2H FAABTP FAAH FAAP100 FAAP20 FAAP24 FABP1
FADS1 FADS2 FAF1 FAHD1 FAHD2A FAM107B FAM110A FAM111A FAM114A2 FAM117A FAM117B FAM120A FAM120AOS FAM120C FAM131A FAM131C FAM133B FAM135A FAM13A FAM13B FAM149B1 FAM162A FAM167A FAM168A FAM174A
FAM174C FAM177A1 FAM177B FAM178B FAM182B FAM185A FAM187A FAM193A FAM209A FAM20A FAM20B FAM216A FAM219A FAM219B FAM220A FAM222B FAM227B FAM228B FAM229A FAM241B FAM24B FAM3C FAM50A FAM50B FAM53A
FAM53C FAM76A FAM76B FAM78A FAM78B FAM89A FAM8A1 FAN1 FANCA FANCB FANCC FANCD2 FANCE FANCG FANCI FANCL FANK1 FARP2 FARS2 FASN FASTK FASTKD4 FASTKD5 FAT1 FAU
FBF1 FBLN2 FBLN7 FBRS FBXL12 FBXL13 FBXL15 FBXL16 FBXL17 FBXL18 FBXL19 FBXL20 FBXL22 FBXL4 FBXL5 FBXL9P FBXO11 FBXO15 FBXO2 FBXO22 FBXO24 FBXO25 FBXO28 FBXO31 FBXO32
FBXO33 FBXO34 FBXO4 FBXO42 FBXO45 FBXO46 FBXO48 FBXO5 FBXO6 FBXO7 FBXO9 FBXW11 FBXW2 FBXW5 FBXW7 FBXW8 FBXW9 FCHO1 FCHSD2 FCSK FDFT1 FDPS FDX2 FDXACB1 FDXR
FECH FEN1 FER FERMT3 FES FGD4 FGF11 FGFR1 FGFR3 FGFR4 FGFRL1 FGR FH FHAD1 FHIP1A FHIP1B FHIT FHL2 FHOD1 FIBCD1 FIBP FIGN FIRRM FIS1 FITM2
FIZ1 FKBP15 FKBP2 FKBP4 FKBP8 FKBP9 FKBPL FKTN FLAD1 FLCN FLJ20019 FLNA FLOT1 FLT3LG FLYWCH1 FMC1 FMNL3 FMO5 FMR1 FN1 FN3K FNDC1 FNDC11 FNDC3B FNIP1
FOCAD FOS FOSB FOSL2 FOXA1 FOXA2 FOXD1 FOXD3 FOXJ1 FOXJ2 FOXJ3 FOXK2 FOXN2 FOXN3 FOXO3 FOXO6 FOXP1 FOXP4 FOXRED1 FOXRED2 FOXS1 FPGS FPGT FRA10AC1 FRAS1
FRAT1 FREY1 FRG1 FRMD4B FRMD5 FRMD6 FRMD8 FRMPD2 FRS2 FRS3 FRY FSAF1 FSCN1 FSIP1 FSIP2 FST FTCD FTCDNL1 FTH1 FTO FTSJ1 FTSJ3 FUBP1 FUBP3 FUCA2
FUNDC2 FURIN FUS FXN FXR1 FXYD2 FXYD5 FYCO1 FYN FYRD1 FYTTD1 FZD1 FZD4 FZD5 FZD7 FZD8 FZD9 FZR1 G3BP1 G3BP2 G6PC3 G6PD GAA GAB2 GABARAP
GABARAPL2 GABBR1 GABBR2 GABPA GABPB1 GABPB2 GABRA6 GABRB3 GABRE GABRR2 GAD1 GADD45A GADD45B GADD45G GADD45GIP1 GAK GALE GALK1 GALK2 GALNS GALNT1 GALNT7 GALT GAMT GANAB
GAPDH GAPVD1 GAREM2 GARRE1 GARS1 GART GAS2L1 GAS2L3 GASK1B GAST GATA2 GATA4 GATA5 GATA6 GATAD1 GATAD2A GATAD2B GATC GATD3 GATD3B GATM GBA1 GBA2 GBX1 GCA
GCAT GCC1 GCFC2 GCGR GCH1 GCHFR GCLC GCLM GCN1 GCNT2 GCNT3 GCSAML GCSH GDAP1 GDAP2 GDE1 GDF15 GDF5 GDF5-AS1 GDF9 GDI1 GDI2 GDPD5 GDPGP1 GEMIN2
GEMIN4 GEMIN5 GEMIN6 GEMIN7 GEMIN8 GEN1 GET1 GFAP GFER GFI1B GFM1 GFM2 GFOD2 GFPT1 GFPT2 GFUS GFY GGA1 GGA2 GGA3 GGACT GGCT GGCX GGNBP2 GGT7
GHDC GID4 GINS1 GINS2 GINS4 GIPC1 GIPC2 GIPR GIT1 GIT2 GJC1 GK GK5 GLB1L GLB1L3 GLCCI1 GLCE GLE1 GLG1 GLI1 GLIPR1 GLIS2 GLMP GLOD4 GLRA3
GLRX GLRX2 GLRX3 GLRX5 GLS2 GLT8D1 GLT8D2 GLUD1 GLUD2 GLUL GLYCTK GLYR1 GMDS GMEB2 GMFB GMNN GMPPB GNA13 GNAI2 GNAI3 GNAL GNAS GNB1L GNB2 GNB4
GNE GNG4 GNG7 GNL1 GNL3 GNMT GNPAT GNPDA2 GNPTAB GNS GOLGA2 GOLGA3 GOLGA5 GOLGA7 GOLGA8B GOLT1B GOPC GORASP1 GORASP2 GOSR1 GOSR2 GOT1 GOT2 GPAA1 GPANK1
GPAT4 GPATCH8 GPBP1L1 GPC2 GPCPD1 GPER1 GPHN GPI GPN2 GPN3 GPNMB GPR107 GPR108 GPR132 GPR137 GPR137B GPR137C GPR146 GPR157 GPR17 GPR21 GPR3 GPR35 GPR37L1 GPR83
GPR85 GPRC5A GPRC5C GPRIN1 GPS2 GPSM1 GPSM2 GPSM3 GPT GPT2 GPX1 GPX3 GPX4 GRAMD1A GRAMD1C GRAMD2A GRB7 GRHPR GRIFIN GRIK4 GRIN1 GRIN2C GRIN3B GRIPAP1 GRK1
GRK2 GRK4 GRK5 GRK6 GRM1 GRM8 GRPEL1 GRPEL2 GRSF1 GRWD1 GSAP GSDMA GSDMB GSE1 GSG1L GSK3B GSPT1 GSR GSTA4 GSTCD GSTM2 GSTO1 GSTO2 GSTP1 GSTZ1
GTF2A1 GTF2B GTF2E2 GTF2F1 GTF2H1 GTF2H2C GTF2H3 GTF2H4 GTF2H5 GTF2I GTF2IRD2B GTF3A GTF3C1 GTF3C3 GTF3C4 GTF3C5 GTF3C6 GTPBP1 GTPBP10 GTPBP2 GTPBP3 GTPBP4 GTPBP6 GTPBP8 GTSE1
GUCD1 GUF1 GUK1 GUSB GVQW3 GXYLT1 GYG1 GYS1 GZF1 GZMM H1-2 H1-4 H1-5 H2AC11 H2AC12 H2AC14 H2AC21 H2AC25 H2AC4 H2AC6 H2AC7 H2AJ H2AX H2AZ1 H2BC11
H2BC12 H2BC13 H2BC15 H2BC17 H2BC18 H2BC26 H2BC3 H2BC4 H2BC9 H3-3A H3C1 H4C1 H6PD HACD1 HACD2 HACD3 HACE1 HACL1 HACL2 HADH HADHA HADHB HAGH HAGHL HAL
HAMP HAPLN3 HAPSTR1 HARBI1 HASPIN HAT1 HAUS2 HAUS3 HAUS4 HAUS5 HAUS8 HAVCR2 HBP1 HBS1L HCCS HCFC1 HCFC2 HCN2 HCN3 HCRTR1 HDAC1 HDAC11 HDAC2 HDAC4 HDAC5
HDC HDDC3 HDGF HDHD2 HDHD3 HDLBP HEATR1 HEATR5A HEATR6 HEBP1 HECA HECTD1 HECTD2 HECTD3 HECTD4 HECW1 HELB HELQ HELZ HELZ2 HEMK1 HEMK2 HEPACAM HERC1 HERC2
HERC3 HERPUD1 HES1 HES6 HEXA HEXB HEXD HEXIM1 HEXIM2 HEY1 HGFAC HGS HGSNAT HHEX HIBADH HID1 HIGD1A HIGD2B HIKESHI HILPDA HINFP HINT1 HINT2 HINT3 HIP1
HIPK1 HIPK2 HIRA HIRIP3 HIVEP2 HK2 HLA-C HLA-DMA HLF HLTF HM13 HMBS HMCES HMCN2 HMG20A HMG20B HMGA1 HMGA2 HMGB1 HMGB2 HMGCL HMGCR HMGCS1 HMGN1 HMGN2
HMGN4 HMGXB3 HMGXB4 HMMR HMOX2 HMX3 HNF1A HNF4G HNMT HNRNPA0 HNRNPA1 HNRNPA2B1 HNRNPA3 HNRNPAB HNRNPD HNRNPDL HNRNPF HNRNPH1 HNRNPH3 HNRNPK HNRNPL HNRNPLL HNRNPM HNRNPR HNRNPU
HNRNPUL1 HNRNPUL2 HNRNPUL2-BSCL2 HOGA1 HOMER3 HOMEZ HOOK2 HOOK3 HOXA3 HOXA4 HOXA5 HOXB3 HOXC10 HOXC5 HOXC6 HOXC9 HOXD1 HOXD10 HP1BP3 HPCA HPCAL1 HPN HPRT1 HPS4 HPS5
HR HRAS HROB HS1BP3 HS3ST2 HS6ST1 HSBP1L1 HSCB HSD11B1L HSD17B12 HSD17B4 HSD17B6 HSD17B7 HSD17B8 HSD3B7 HSDL1 HSDL2 HSF1 HSP90AA1 HSP90AB1 HSP90B1 HSPA1A HSPA1B HSPA1L HSPA4
HSPA6 HSPA8 HSPA9 HSPB6 HSPB7 HSPB8 HSPB9 HSPBAP1 HSPD1 HSPE1 HSPE1-MOB4 HTATIP2 HTATSF1 HTD2 HTR5A HTRA2 HTT HUNK HUS1 HUWE1 HVCN1 HYAL2 HYCC1 HYLS1 HYPK
IARS1 IBA57 ICAM1 ICAM3 ICAM5 ICE1 ICE2 ID2 ID3 IDE IDH1 IDH3A IDH3B IDI1 IDNK IDS IDUA IFFO1 IFI35 IFIT1 IFITM1 IFNAR1 IFRD1 IFRD2 IFT122
IFT140 IFT20 IFT25 IFT38 IFT46 IFT54 IFT56 IFT70A IFT74 IFT80 IFT88 IGBP1 IGDCC3 IGF1R IGF2BP1 IGF2BP2 IGF2BP3 IGFBP1 IGFL4 IGFLR1 IGHMBP2 IGLV1-40 IGLV1-47 IGSF8 IGSF9
IK IKBKG IKZF1 IKZF2 IKZF3 IKZF4 IKZF5 IL10RA IL11 IL12A IL13RA1 IL15RA IL17D IL17RD IL18R1 IL1R1 IL34 IL40 IL4I1 IL4R IL5 IL6R IL6ST ILDR1 ILDR2
ILF3 ILK ILRUN IMMP1L IMMP2L IMMT IMP3 IMPA1 IMPACT IMPDH2 ING1 ING5 INHA INHBA INHBC INHBE INKA1 INKA2 INO80 INO80B INO80B-WBP1 INO80C INO80E INPP4A INPP5A
INPP5B INPP5F INPP5K INSIG2 INSM2 INTS11 INTS12 INTS14 INTS2 INTS5 INTS6 INTS7 INTU IP6K1 IP6K2 IPO11 IPO13 IPO4 IPO5 IPO9 IQANK1 IQCB1 IQCC IQCE IQCH
IQCK IQCN IQGAP2 IQGAP3 IQSEC1 IRF2 IRF2BP1 IRF2BP2 IRF3 IRF5 IRF7 IRF9 IRGQ IRS2 ISCU ISG20 ISG20L2 ISL1 ISL2 ISLR2 ISM1 ISOC2 IST1 ISYNA1 ITFG2
ITGA1 ITGA2 ITGA2B ITGA3 ITGA5 ITGAE ITGAV ITGB1 ITGB1BP1 ITGB1BP2 ITGB2 ITGB3BP ITGB4 ITGB5 ITGB7 ITIH2 ITIH5 ITK ITPKA ITPRID2 ITPRIP ITPRIPL1 ITPRIPL2 IVNS1ABP IWS1
IZUMO4 JADE1 JADE2 JAG1 JAG2 JAK1 JAK3 JAM3 JARID2 JKAMP JMJD4 JMJD6 JMJD7 JMJD8 JMY JOSD1 JPH1 JPT1 JPT2 JRK JRKL JSRP1 JTB JUND KANK1
KANK2 KANSL1 KANSL1L KANSL2 KANSL3 KARS1 KASH5 KAT14 KAT2A KAT2B KAT5 KAT6A KAT6B KAT7 KAT8 KATNA1 KATNAL2 KATNB1 KATNBL1 KATNIP KAZALD1 KAZN KBTBD13 KBTBD2 KBTBD3
KBTBD4 KBTBD6 KBTBD7 KCMF1 KCNAB2 KCNB1 KCNC3 KCNF1 KCNG3 KCNH1 KCNH2 KCNH6 KCNIP2 KCNIP3 KCNJ10 KCNJ11 KCNJ18 KCNJ4 KCNK5 KCNK7 KCNN4 KCNQ2 KCNQ4 KCNT1 KCP
KCTD1 KCTD10 KCTD13 KCTD14 KCTD15 KCTD16 KCTD18 KCTD19 KCTD2 KCTD20 KCTD3 KCTD5 KCTD6 KCTD7 KCTD9 KDELR1 KDELR3 KDF1 KDM1A KDM1B KDM2A KDM2B KDM3A KDM3B KDM4A
KDM4B KDM4C KDM4D KDM5A KDM5B KDM6B KDM7A KDSR KEAP1 KGD4 KHDRBS1 KHDRBS3 KHK KHNYN KHSRP KIAA0040 KIAA0232 KIAA0319 KIAA0319L KIAA0586 KIAA0753 KIAA0930 KIAA1143 KIAA1217 KIAA1586
KIAA1671 KIAA1958 KIAA2013 KICS2 KIF11 KIF13A KIF13B KIF14 KIF15 KIF16B KIF17 KIF18A KIF18B KIF1B KIF20B KIF21A KIF22 KIF23 KIF25 KIF27 KIF2C KIF3A KIF4A KIF9 KIFBP
KIFC2 KIFC3 KISS1R KITLG KLC1 KLC2 KLC4 KLF13 KLF16 KLF4 KLF6 KLHDC1 KLHDC10 KLHDC2 KLHDC4 KLHDC8B KLHDC9 KLHL17 KLHL18 KLHL20 KLHL21 KLHL22 KLHL23 KLHL24 KLHL26
KLHL27 KLHL32 KLHL36 KLHL42 KLHL7 KLHL9 KLLN KMT2A KMT2B KMT2C KMT2E KMT5A KMT5B KNOP1 KNSTRN KNTC1 KPNA1 KPNA2 KPNA3 KPNA4 KPNA5 KPNA7 KPNB1 KPTN KRABD2
KRABD3 KRABD4 KRABD5 KRAS KRCC1 KREMEN2 KRIT1 KRR1 KRT15 KRT24 KRT74 KRT8 KRTAP16-1 KRTCAP3 KSR1 KSR2 KTN1 KXD1 KYAT1 KYAT3 L3HYPDH L3MBTL4 LACTB LACTB2 LAD1
LAMA2 LAMA5 LAMB2 LAMC1 LAMC3 LAMP1 LAMP3 LAMTOR1 LAMTOR2 LAMTOR5 LANCL1 LANCL2 LAP3 LARGE2 LARP1 LARP1B LARP4 LARP4B LARP7 LARS1 LARS2 LASP1 LATS1 LATS2 LAYN
LBX2 LCA5 LCA5L LCAT LCN2 LCN8 LCOR LCORL LDAH LDHA LDHD LDLR LDLRAD4 LEF1 LEFTY1 LEKR1 LEMD1 LENG8 LEPR LEPROT LEPROTL1 LETM1 LETM2 LETMD1 LGALS1
LGALS3BP LGI4 LGMN LHB LHFPL2 LHFPL5 LHPP LHX4 LHX6 LHX9 LIAT1 LIF LIG1 LIG3 LIG4 LIMD2 LIME1 LIMK1 LIMK2 LIMS1 LIMS2 LIN52 LIN54 LIN7C LIN9
LINS1 LIPE LIPT2 LIX1L LLGL2 LLPH LMAN2 LMAN2L LMBR1 LMF2 LMLN LMNA LMNB1 LMNB2 LMNTD2 LMO1 LMO2 LMO4 LMO7 LMTK1 LMTK2 LNP1 LNPEP LNPK LNX2
LOC102724159 LONP2 LONRF3 LPCAT1 LPCAT3 LPCAT4 LPIN1 LPIN2 LPIN3 LPP LPXN LRATD1 LRATD2 LRBA LRCH4 LRFN2 LRFN4 LRGUK LRIF1 LRP1 LRP12 LRP2 LRP2BP LRP3 LRP5
LRP6 LRR1 LRRC1 LRRC14 LRRC20 LRRC23 LRRC24 LRRC27 LRRC28 LRRC32 LRRC36 LRRC37A3 LRRC37B LRRC40 LRRC41 LRRC42 LRRC43 LRRC47 LRRC49 LRRC57 LRRC59 LRRC61 LRRC7 LRRC71 LRRC73
LRRC75A LRRC75B LRRC8A LRRC8C LRRC8E LRRC9 LRRCC1 LRRFIP1 LRRFIP2 LRRIQ3 LRRK1 LRRK2 LRSAM1 LSG1 LSM10 LSM11 LSM12 LSM14A LSM14B LSM2 LSM5 LSM6 LSM7 LSM8 LSP1
LSR LTAP1 LTB4R2 LTBP1 LTBP2 LTBP3 LTBP4 LTBR LTN1 LTO1 LUC7L LUC7L2 LUC7L3 LURAP1 LURAP1L LY6E LY6G5C LY6G6E LYAR LYN LYNX1 LYPD5 LYPD6 LYPLA1 LYPLA2
LYRM1 LYRM2 LYRM4 LYRM9 LYSMD1 LYSMD2 LYSMD3 LYSMD4 LYST LZIC LZTFL1 LZTR1 LZTS2 LZTS3 MACF1 MACO1 MACROD1 MACROH2A2 MAD1L1 MAD2L1 MAD2L1BP MADCAM1 MADD MAEA MAEL
MAF MAF1 MAFA MAFB MAFF MAFG MAG MAGED2 MAGEF1 MAGI1 MAGIX MAIP1 MAK MAK16 MALSU1 MALT1 MAMDC4 MAML1 MAML3 MAMSTR MAN1A2 MAN2A2 MAN2B1 MAN2C1 MANBA
MANBAL MANEA MANF MAOA MAP1B MAP1LC3B MAP1LC3B2 MAP2 MAP2K2 MAP2K4 MAP2K5 MAP3K1 MAP3K10 MAP3K12 MAP3K2 MAP3K3 MAP3K4 MAP3K5 MAP3K7 MAP3K8 MAP3K9 MAP4K1 MAP4K2 MAP4K3 MAP4K5
MAP6 MAPK10 MAPK12 MAPK14 MAPK1IP1L MAPK6 MAPK8 MAPK8IP2 MAPK8IP3 MAPK9 MAPKAP1 MAPKAPK5 MAPKBP1 MAPRE2 MAPRE3 MAPT MARCHF10 MARCHF2 MARCHF3 MARCHF6 MARCHF7 MARCHF8 MARCHF9 MARCKS MARCKSL1
MARF1 MARK1 MARK2 MARK4 MARS1 MARVELD1 MASP2 MAST1 MAST3 MAST4 MASTL MAT2A MATCAP1 MATCAP2 MATK MATR3 MAU2 MAX MAZ MBD1 MBD2 MBD3 MBD3L1 MBD4 MBD5
MBD6 MBIP MBNL1 MBNL3 MBOAT1 MBOAT7 MBTD1 MBTPS1 MBTPS2 MCAM MCAT MCCC1 MCCC2 MCEE MCF2L MCFD2 MCL1 MCM10 MCM2 MCM3AP MCM4 MCM5 MCM7 MCM8 MCM9
MCMBP MCOLN1 MCPH1 MCRIP1 MCRIP2 MCTS1 MCU MCUB MDC1 MDFI MDM2 MDM4 MDN1 MDP1 MEAF6 MECP2 MECR MED10 MED13 MED13L MED14 MED15 MED16 MED22 MED23
MED24 MED29 MED30 MED31 MED4 MED7 MED8 MED9 MEF2A MEF2B MEF2D MEGF11 MEGF6 MEGF8 MEIG1 MEIS1 MEIS2 MEIS3 MEMO1 MEPCE MERTK MESD METAP1D METRN METTL1
METTL15 METTL16 METTL18 METTL21A METTL23 METTL25 METTL25B METTL26 METTL2A METTL2B METTL4 METTL5 METTL6 METTL9 MEX3A MEX3B MEX3C MFAP1 MFAP3 MFAP3L MFF MFGE8 MFN2 MFSD11 MFSD12
MFSD8 MGAT1 MGAT4A MGME1 MGRN1 MGST1 MGST2 MIA2 MIA3 MIB1 MIB2 MICAL1 MICAL3 MICALL2 MICB MICOS13 MICU1 MICU2 MICU3 MIDEAS MIDN MIEF1 MIEN1 MIER1 MIER3
MIF MIF4GD MIGA1 MIIP MIMS1 MINDY1 MINK1 MINPP1 MIOS MIOX MIPEP MIR1915HG MIS12 MIS18A MIS18BP1 MISFA MISO1 MITD1 MIX23 MIXL1 MKI67 MKKS MKLN1 MKNK1 MKNK2
MKRN1 MKRN2 MKRN3 MKS1 MLEC MLF1 MLF2 MLX MLXIP MLXIPL MMAB MMACHC MMADHC MMP11 MMP14 MMP23B MMS22L MNAT1 MND1 MNS1 MNT MOB3A MOB3B MOB4 MOCOS
MOCS2 MOCS3 MOGS MOK MON1A MON1B MON2 MORC3 MORF4L1 MORF4L2 MORN1 MORN2 MORN5 MOSMO MOSPD2 MOSPD3 MOV10 MOV10L1 MPC1 MPC2 MPDU1 MPG MPHOSPH10 MPHOSPH9 MPI
MPLKIP MPND MPP1 MPP2 MPRIP MPV17 MPV17L MPZL1 MPZL2 MPZL3 MRAS MRC2 MRFAP1 MRFAP1L1 MRGBP MRI1 MRM2 MRM3 MRNIP MROH8 MRPL1 MRPL12 MRPL16 MRPL19 MRPL20
MRPL21 MRPL22 MRPL24 MRPL27 MRPL28 MRPL3 MRPL30 MRPL32 MRPL33 MRPL34 MRPL36 MRPL37 MRPL38 MRPL39 MRPL40 MRPL42 MRPL43 MRPL44 MRPL45 MRPL46 MRPL48 MRPL49 MRPL50 MRPL52 MRPL53
MRPL54 MRPL55 MRPL58 MRPL9 MRPS10 MRPS11 MRPS12 MRPS14 MRPS15 MRPS16 MRPS17 MRPS18A MRPS18B MRPS18C MRPS2 MRPS22 MRPS24 MRPS26 MRPS27 MRPS28 MRPS30 MRPS31 MRPS33 MRPS35 MRPS5
MRPS6 MRPS7 MRPS9 MRRF MRS2 MRTFB MRTO4 MSANTD2 MSANTD3 MSANTD4 MSH3 MSH5 MSH6 MSI2 MSL1 MSL2 MSL3 MSLN MSMO1 MSMP MSRA MST1 MSX1 MT1E MT1F
MT1G MT2A MTA1 MTA2 MTA3 MTAP MTARC1 MTCH2 MTCL1 MTCL2 MTCP1 MTERF1 MTERF2 MTERF3 MTERF4 MTF1 MTF2 MTFR1L MTFR2 MTG1 MTG2 MTHFD1 MTHFD1L MTHFD2L MTHFR
MTHFS MTHFSD MTIF2 MTLN MTMR12 MTMR14 MTMR2 MTMR4 MTMR7 MTMR9 MTNAP1 MTO1 MTOR MTPN MTR MTRES1 MTREX MTRF1L MTRFR MTRR MTSS1 MTSS2 MTUS1 MTX1 MTX2
MUC1 MUC12 MUC4 MUCL3 MUL1 MUS81 MUTYH MVB12A MVK MVP MX1 MXD1 MXD3 MXD4 MXI1 MXRA7 MYADM MYADML2 MYBPC2 MYC MYCBP MYCBP2 MYCBPAP MYCL MYD88
